Organism: Homo sapiens
Source: Alliance of Genome Resources disease annotations
Evidence codes: IAGP association of genotype and phenotype; IEA electronic annotation

Associated genes (2):
- GAL (galanin and GMAP prepropeptide): marker via orthology, IEA based on Gal (Rno)
- SH3TC2 (SH3 domain and tetratricopeptide repeats 2): implicated, IAGP

Further genes annotated to more specific terms (153):
ABCC8, ABCC9, AGT, AKAP12, AMIGO3, APOA1, APOE, BAG1, BDKRB1, BDKRB2, BDNF, BLOC1S2, C3, CA3, CACNA1D, CACNA1H, CACNA1I, CAPN1, CAPN2, CASP12, CASP3, CASP7, CASP8, CAT, CAV1,
CCL2, CCL5, CDKN1B, CERS2, CNR2, COMP, CRCP, CREB1, CRH, CRLF2, CX3CR1, CYP11A1, CYP17A1, DBN1, EGFR, ELAVL4, ERBB2, ERBB3, ERBB4, FAS, FGFR1, FTO, FUBP1, GC, GCH1,
GDNF, GFRA1, GFRA3, GPX3, GRIN1, GRIN2B, GSK3B, HGF, HMGB1, HMOX1, HRH3, HSD3B1, ICAM1, IL10, IL1B, IL1RN, IL6, IL6R, JAK1, JAM3, JUN, KARS1, KCNC4, KCNJ11, KCNJ8,
LAMP2, LRP1, MAG, MAP2, MC4R, MIR21, MIR221, MIR222, MIR381, MIR96, MMP9, MPZ, MT1A, MT1B, MT1E, MT1F, MT1H, MT1L, MT1X, MT2A, MT3, MTOR, MYH4, NEFH, NEFL,
NEFM, NF1, NFKBIA, NGFR, NLGN2, NLGN3, NMNAT1, NOS1AP, NPY, NRG1, NTS, OPRL1, OPRM1, PCNA, PCSK5, PDGFRA, PDGFRB, PLAT, PLAU, PMP22, PPARGC1A, PTAFR, PTN, QARS1, RAN,
RANBP1, RANGAP1, RCHY1, REG3A, REG3G, RGMA, RGS3, RGS4, RPSA, RPSA2, SCN10A, SERPINE1, SERPINF1, SIGMAR1, SLC17A7, SLC17A8, SNW1, SOD1, SOX2, SRC, TIMP3, TLR4, TNF, TNFRSF1A, TNFRSF1B,
TRPV1, TSLP, TTR

Disease: mononeuropathy
A neuropathy that is characterized by damage to a single nerve, which results in loss of movement, sensation, or other function of that nerve.
Identifier: DOID:1188
Synonyms: mononeuropathies; mononeuropathy multiplex syndrome; mononeuropathy multiplex syndromes
Parent terms: is a peripheral nervous system disease; is a neuropathy
Child terms with annotated genes: mononeuritis (153)
